Organism: Mus musculus
Source: miEAA, Cellular miRNAome Highly expressed mature

microRNAs (10):
- mmu-miR-192-5p
- mmu-miR-122-5p
- mmu-miR-22-3p
- mmu-miR-27a-3p
- mmu-miR-26a-5p
- mmu-miR-21a-5p
- mmu-miR-146b-5p
- mmu-let-7c-5p
- mmu-miR-148a-3p
- mmu-miR-92a-3p

microRNA set: Highly expressed in Hepatocyte
